Organism: Mus musculus
Source: PathWhiz, Enrichment Map gene sets
Note: members projected from human orthologs

Genes (21):
Acyp1, Pdha1, Acot12, Pdhb, Acaca, Pcx, Akr1b1, Ldha, Aldh2, Me1, Ldhd, Pklr, Hagh, Acss2, Glo1, Acat1, Dld, Dlat, Grhpr, Mdh1, Pck1

Pathway: Pyruvate Kinase Deficiency
Identifier: PW000535
